Compound: 5-MEO-DMT
Species: Homo sapiens
Database: DGIdb

Targets (5):
- HTR1A (5-hydroxytryptamine receptor 1A): DTC
- HTR1F (5-hydroxytryptamine receptor 1F): agonist; GuideToPharmacology
- CYP1A2 (cytochrome P450 family 1 subfamily A member 2): DTC
- HTR2C (5-hydroxytryptamine receptor 2C): agonist; GuideToPharmacology
- HTR1E (5-hydroxytryptamine receptor 1E): agonist; GuideToPharmacology
